Chromosome 24
Gallus gallus, miEAA, miRBase Chromosomes mature

microRNAs (22):
- gga-miR-12250-5p
- gga-miR-100-3p
- gga-miR-6675-3p
- gga-miR-100-5p
- gga-miR-34b-5p
- gga-miR-1758
- gga-miR-12249-5p
- gga-miR-34c-3p
- gga-miR-1667-5p
- gga-let-7a-5p
- gga-miR-6675-5p
- gga-miR-12250-3p
- gga-let-7a-2-3p
- gga-miR-1466
- gga-miR-1667-3p
- gga-miR-1601
- gga-miR-34b-3p
- gga-miR-12249-3p
- gga-miR-6671-5p
- gga-miR-1807
- gga-miR-125b-5p
- gga-miR-34c-5p
